Organism: Homo sapiens
Source: Harmonizome dataset GAD Gene-Disease Associations
Set type: disease
Association: gene-disease associations curated from genetic association studies
Measurement: genetic association by data aggregation from genome-wide association and other genetic association studies

Genes (8):
- MTHFR (methylenetetrahydrofolate reductase)
- CCL2 (C-C motif chemokine ligand 2)
- MTR (5-methyltetrahydrofolate-homocysteine methyltransferase)
- SHMT1 (serine hydroxymethyltransferase 1)
- BHMT (betaine--homocysteine S-methyltransferase)
- TCN2 (transcobalamin 2)
- NOS3 (nitric oxide synthase 3)
- MTRR (5-methyltetrahydrofolate-homocysteine methyltransferase reductase)

Set: cardiac defects
disease cluster belonging to disease group cardiovascular (Genetic Association Database)
